Gene set: abnormality of hair density
Species: Homo sapiens
Database: Harmonizome dataset HPO Gene-Disease Associations
Description: An abnormality of the density of hair growth. (Human Phenotype Ontology, HP_0011357)
Link: http://compbio.charite.de/hpoweb/showterm?id=HP:0011357
Set type: phenotype
Association: gene-phenotype associations by mapping disease genes to disease phenotypes
Measurement: association by data aggregation

Genes (99):
- SMARCA4 (SWI/SNF related BAF chromatin remodeling complex subunit ATPase 4)
- KRT17 (keratin 17)
- WNT10A (Wnt family member 10A)
- MAP3K1 (mitogen-activated protein kinase kinase kinase 1)
- GJB6 (gap junction protein beta 6)
- FIG4 (FIG4 phosphoinositide 5-phosphatase)
- TMCO1 (transmembrane and coiled-coil domains 1)
- GJB2 (gap junction protein beta 2)
- BANF1 (barrier to autointegration nuclear assembly factor 1)
- B3GALT6 (beta-1,3-galactosyltransferase 6)
- EDA (ectodysplasin A)
- NECTIN1 (nectin cell adhesion molecule 1)
- ASXL1 (ASXL transcriptional regulator 1)
- WDR35 (WD repeat domain 35)
- TERC (telomerase RNA component)
- DSC3 (desmocollin 3)
- MSX1 (msh homeobox 1)
- TRPS1 (transcriptional repressor GATA binding 1)
- DKC1 (dyskerin pseudouridine synthase 1)
- PCNT (pericentrin)
- ATP7A (ATPase copper transporting alpha)
- TBX3 (T-box transcription factor 3)
- EDAR (ectodysplasin A receptor)
- SPINK5 (serine peptidase inhibitor Kazal type 5)
- ANOS1 (anosmin 1)
- TRPV3 (transient receptor potential cation channel subfamily V member 3)
- SMAD4 (SMAD family member 4)
- KRAS (KRas proto-oncogene, GTPase)
- UBR1 (ubiquitin protein ligase E3 component n-recognin 1)
- RIN2 (Ras and Rab interactor 2)
- TINF2 (TERF1 interacting nuclear factor 2)
- IFT122 (intraflagellar transport 122)
- KIFBP (kinesin family binding protein)
- BRAF (B-Raf proto-oncogene, serine/threonine kinase)
- SKIC2 (SKI2 subunit of superkiller complex)
- SHOC2 (SHOC2 leucine rich repeat scaffold protein)
- LMNA (lamin A/C)
- ARID1A (AT-rich interaction domain 1A)
- DSG4 (desmoglein 4)
- SEC23A (SEC23 homolog A, COPII component)
- MGAT2 (alpha-1,6-mannosyl-glycoprotein 2-beta-N-acetylglucosaminyltransferase)
- SMARCB1 (SWI/SNF related BAF chromatin remodeling complex subunit B1)
- COG4 (component of oligomeric golgi complex 4)
- NOP10 (NOP10 ribonucleoprotein)
- PTDSS1 (phosphatidylserine synthase 1)
- MBTPS2 (membrane bound transcription factor peptidase, site 2)
- ZMPSTE24 (zinc metallopeptidase STE24)
- DSP (desmoplakin)
- SLC7A7 (solute carrier family 7 member 7)
- GJA1 (gap junction protein alpha 1)
- ALDH18A1 (aldehyde dehydrogenase 18 family member A1)
- UBE3B (ubiquitin protein ligase E3B)
- KAT6B (lysine acetyltransferase 6B)
- SF3B4 (splicing factor 3b subunit 4)
- CBL (Cbl proto-oncogene)
- PYCR1 (pyrroline-5-carboxylate reductase 1)
- RECQL4 (RecQ like helicase 4)
- LPAR6 (lysophosphatidic acid receptor 6)
- HRAS (HRas proto-oncogene, GTPase)
- AR (androgen receptor)
- ERCC6 (ERCC excision repair 6, chromatin remodeling factor)
- OFD1 (OFD1 centriole and centriolar satellite protein)
- DCAF17 (DDB1 and CUL4 associated factor 17)
- SMARCA2 (SWI/SNF related BAF chromatin remodeling complex subunit ATPase 2)
- RMRP (RNA component of mitochondrial RNA processing endoribonuclease)
- AXIN2 (axin 2)
- EDARADD (EDAR associated via death domain)
- SATB2 (SATB homeobox 2)
- IFT43 (intraflagellar transport 43)
- KCTD1 (potassium channel tetramerization domain containing 1)
- PORCN (porcupine O-acyltransferase)
- NFKBIA (NFKB inhibitor alpha)
- CDH3 (cadherin 3)
- EZH2 (enhancer of zeste 2 polycomb repressive complex 2 subunit)
- NSUN2 (NOP2/Sun RNA methyltransferase 2)
- PIGL (phosphatidylinositol glycan anchor biosynthesis class L)
- KRT85 (keratin 85)
- SAT1 (spermidine/spermine N1-acetyltransferase 1)
- SKIC3 (SKI3 subunit of superkiller complex)
- MPLKIP (M-phase specific PLK1 interacting protein)
- PQBP1 (polyglutamine binding protein 1)
- MED12 (mediator complex subunit 12)
- ESCO2 (establishment of sister chromatid cohesion N-acetyltransferase 2)
- IKBKG (inhibitor of nuclear factor kappa B kinase regulatory subunit gamma)
- B4GALT7 (beta-1,4-galactosyltransferase 7)
- EBP (EBP cholestenol delta-isomerase)
- RNU4ATAC (RNA, U4atac small nuclear)
- HR (HR lysine demethylase and nuclear receptor corepressor)
- CTC1 (CST telomere replication complex component 1)
- CLDN1 (claudin 1)
- TCOF1 (treacle ribosome biogenesis factor 1)
- ALX1 (ALX homeobox 1)
- POC1A (POC1 centriolar protein A)
- ST14 (ST14 transmembrane serine protease matriptase)
- ERCC8 (ERCC excision repair 8, CSA ubiquitin ligase complex subunit)
- LIPH (lipase H)
- DOLK (dolichol kinase)
- TP63 (tumor protein p63)
- NECTIN4 (nectin cell adhesion molecule 4)
